Factor: nhr-237 (NR LBD domain-containing protein)
Organism: Caenorhabditis elegans
Source: GTRD 18.06
Method: at least one ChIP-seq meta-cluster of the factor in the promoter, -1000 to +100 bp from the transcription start site

Bound genes (626):
21ur-10927 21ur-11151 21ur-12380 21ur-12468 21ur-12807 21ur-13468 21ur-13616 21ur-13751 21ur-15099 21ur-3824 21ur-3995 aakg-5 abcf-2 acs-19 adr-1 agl-1 agt-2 AH9.7 ahsa-1 ain-1 alg-5 alh-9 ant-1.1 apb-1 aps-3
arrd-21 asb-2 asg-2 atad-3 atp-2 atp-3 attf-2 atx-2 B0041.8 B0041.9 B0393.10 B0393.12 B0412.6 B0412.7 B0432.10 B0511.17 bag-1 bet-2 bop-1 brc-1 C01G10.7 C04E7.t1 C06A1.9 C06A5.3 C08F8.13
C09H10.11 C09H10.13 C17C3.22 C17C3.23 C17H12.2 C18A11.13 C24G6.10 C24G6.12 C26F1.13 C26F1.14 C26F1.3 C30C11.14 C30E1.9 C33G3.12 C33G3.t2 C34C12.2 C34C12.8 C34E10.10 C36B1.16 C37A2.8 C37H5.15 C37H5.16 C37H5.5 C45B11.8 C45B11.9
C47E8.4 C52E4.14 C52E4.8 C53C7.t1 C53C7.t2 C54E4.10 C56C10.15 cap-2 cbp-1 ccdc-47 cct-1 cct-6 cct-7 cct-8 cdc-48.1 cdk-7 ceh-38 cel-1 cept-2 cert-1 cgh-1 citk-2 cls-2 clsp-1 cmtr-1
cnk-1 cogc-2 col-38 cox-14 cox-4 cox-5A cox-5B cox-6A cox-6B cpsf-1 ctf-4 cup-14 cyc-1 cyc-2.1 cyn-3 czw-1 dad-1 dagl-2 dao-5 dcn-1 dcp-66 ddp-1 DL2.1 DL2.2 dld-1
dnj-11 dnj-12 dnj-13 dnj-14 dnj-19 dnj-28 dnj-9 dpf-3 dpm-3 dpy-23 drr-2 E02D9.1 ech-5 ecps-1 edc-4 eef-1A.1 eef-1A.2 eef-1B.2 eef-1G eef-2 eel-1 eelo-2 efl-1 egas-1 egg-5
egl-30 ego-2 eif-3.B eif-3.C eif-3.E eif-3.J ekl-4 elof-1 enpl-1 epc-1 evl-14 F01G4.6 F02C12.3 F02E9.5 F07H5.5 F08G2.13 F08G2.5 F09E5.3 F09E5.9 F09G2.14 F09G2.2 F12F6.13 F12F6.14 F13G3.10 F13H8.2
F17C11.15 F17E5.2 F20D12.12 F25B4.4 F25D1.11 F25H2.4 F26E4.14 F26E4.16 F26F4.14 F27C1.17 F27C1.2 F28D1.13 F29B9.11 F31F7.5 F31F7.6 F32D8.13 F33C8.7 F33C8.9 F36A2.7 F36A2.9 F38A5.2 F38E11.10 F38E11.9 F39B2.14 F39B2.3
F41D9.t3 F44E5.14 F44E7.17 F44E7.4 F48A11.4 F52D10.12 F53G12.12 F53G12.16 F54C9.12 F54C9.14 F54C9.16 F54C9.17 F54D5.22 F54D5.9 F54D8.7 F54E7.10 F54E7.11 F56B3.11 F56F3.10 F56F3.11 F57A10.2 F57B10.17 F58G1.11 F59A6.11 F59C6.15
F59C6.18 F59C6.19 farl-11 fau-1 fbxa-34 fbxa-37 fbxa-90 fbxb-58 fbxb-85 fbxl-2 fdx-2 fipr-17 frg-1 ftt-2 gex-3 gldi-8 glit-1 glr-6 gmps-1 gpap-1 gtsf-1 H06I04.8 H06I04.9 H14E04.2 H41C03.3
haf-3 hat-1 hex-3 hinf-1 his-37 his-67 his-68 hmgs-1 hrpa-1 hrpu-1 hrpu-2 hsp-110 hsp-6 hsp-60 hsp-90 hsr-9 htz-1 icd-1 icd-2 ifet-1 iff-2 ify-1 ikke-1 ile-2 imb-1
imb-3 imp-2 ins-39 ints-4 jhdm-1 jmjd-1.2 jtr-1 jun-1 K01G5.10 K04G7.1 K07D4.2 K08D12.3 K08F11.6 K08F11.7 K11H12.12 K11H12.13 K11H12.8 K12H4.5 kbp-4 kgb-1 klc-1 klp-13 klp-18 larp-1 let-70
lias-1 lin-38 lin-53 lin-54 lin-7 lin-9 linc-60 linc-78 LLC1.120 M03C11.3 M7.15 malt-1 mcd-1 mdt-19 mex-1 mfsd-13.1 mgrn-1 mif-3 mig-5 mir-354 mir-5549 misc-1 mog-4 mrck-1 mrg-1
mrpl-17 mrpl-28 mrpl-37 mrpl-45 mrpl-49 mrpl-55 mrps-21 mrps-28 mrps-7 mtcu-2 mtx-1 ndab-2 ndk-1 ndua-8 ndub-8 nduc-2 nduf-11 ndx-6 nhl-2 nhr-237 nhr-256 nhr-47 nhx-5 nmat-2 nol-58
npp-14 npp-19 npp-3 npp-7 npp-8 nra-2 nrde-2 nsf-1 nspc-17 ntl-11 ntl-2.1 nucb-1 nuo-1 pabp-2 pak-2 par-2 pas-4 pbs-1 pcn-1 pdhk-2 pdtf-1 pfd-1 pfs-2 pinn-1 pir-2
plrg-1 pola-1 polh-1 ppm-1.A ppm-1.G pqbp-1.2 pqn-51 pqn-59 prx-19 puf-9 R03E9.7 R04A9.t1 R04F11.2 R04F11.5 R06C1.10 R06C1.4 R06C1.8 R107.5 R10E11.10 R11.t1 R11.t2 R11.t3 R12E2.18 R144.16 R151.11
R151.12 rab-11.1 rab-18 rab-5 rab-7 rbc-2 rbd-1 rbg-3 rbm-39 rde-4 rfc-4 rme-4 rpa-2 rpb-11 rpb-3 rpl-11.2 rpl-12 rpl-13 rpl-15 rpl-17 rpl-18A rpl-19 rpl-22 rpl-23 rpl-28
rpl-29 rpl-3 rpl-31 rpl-32 rpl-35 rpl-35A rpl-36 rpl-36A rpl-37.1 rpl-37A rpl-38 rpl-39 rpl-4 rpl-41.2 rpl-5 rpl-6 rpl-7 rpl-7A rpn-11 rpn-3 rpn-9 rps-12 rps-14 rps-15 rps-15A
rps-19 rps-20 rps-23 rps-24 rps-26 rps-27A rps-28 rps-29 rps-3 rps-3A rps-4 rpsa-1 rsl-24D1 rsp-3 rsp-6 rsr-1 ruvb-2 sac-2 sas-6 scc-2 sco-1 scpl-3 scpr-1 sec-24.1 sec-61.B
sec-61.G serp-1.1 set-16 set-21 set-26 simr-1 ska-3 skn-1 sls-2.1 sls-2.2 sls-2.4 sls-2.8 smg-8 smu-1 sna-3 snr-4 snr-6 snrp-3 snt-2 sor-3 spas-1 spc-1 spcs-2 spin-4 sqd-1
sre-23 sri-5 srpr-2.2 sti-1 sup-6 supr-1 sur-2 swp-1 swsn-3 syf-2 sym-4 T06D8.9 T07A9.12 T10B5.13 T10B5.4 T10E9.2 T10E9.8 T20D4.13 T23F6.3 T24H10.11 T26E3.4 T27A8.8 T27E9.2 T28F4.1 taf-12
taf-4 tag-280 tag-281 tag-340 tasp-1 tba-2 tbc-14 thoc-7 thum-1 tim-1 tmed-10 tmem-107 tomm-20 top-2 tos-1 trap-2 trap-3 tre-1 tsr-2 ttc-7 tub-2 ubq-2 ubxn-2 uev-1 uggt-1
umps-1 unc-23 unc-40 unc-85 usp-39 usp-4 vbh-1 vha-12 vha-8 vig-1 vps-25 vps-32.1 vps-37 vps-72 W01G7.4 W03C9.5 W03C9.9 W03F8.4 W03H9.2 W06B11.7 W08E12.7 W09C5.9 wapl-1 wee-1.3 wip-1
wshc-2 wve-1 wwp-1 Y105C5A.1268 Y105C5A.1272 Y111B2A.12 Y111B2A.34 Y119D3B.12 Y17G9B.5 Y22D7AL.10 Y24D9A.10 Y24D9A.9 Y38F2AR.16 Y39B6A.43 Y39E4B.6 Y39G8B.2 Y41D4B.4 Y41E3.1 Y41E3.459 Y43B11AR.7 Y43F8C.22 Y45F10D.7 Y47D3A.1 Y48A6B.3 Y48G8AL.17
Y48G8AL.18 Y48G8AL.19 Y49E10.16 Y53F4B.47 Y53G8AM.8 Y54G11A.17 Y55F3AR.2 Y57G11C.3 Y59A8B.24 Y65B4BR.10 Y71H2AM.20 Y73B6BL.29 Y75B8A.23 Y77E11A.7 Y82E9BR.27 Y82E9BR.3 Y82E9BR.30 Y87G2A.1 Y87G2A.18 Y94H6A.3 zip-4 zipt-9 ZK265.10 ZK697.16 ZK994.7
ZK994.t2
